Organism: Homo sapiens
Source: ChEA3 tissue library, prostate
Content: genes co-expressed with the factor in samples of this tissue

Co-expressed genes (300):
CREB3, P2RX6, SLC2A8, CIB2, U2AF1L4, UQCC3, RABEPK, TRAPPC2L, NCR1, KCNN1, ZNF771, XRCC1, GEMIN7, ZNRD2, TIMM50, ZNF414, NTMT1, MRPL52, TRMT2A, FLT3LG, FDX2, RNASEK-C17orf49, ESS2, FUZ, SLC2A4,
MRPS11, RPGRIP1, NDUFA3, TRAPPC5, LENG1, RPL5P24, COG7, CTU1, ZNF526, KANK3, ZNF688, KHK, AD000671.6, CABP7, HDDC2, GJD2, STOML1, AC007192.4, DNAJC17, QPCTL, COPS6, CCDC102A, SUGP1, TMEM223, CRTAM,
GRIN3B, MEA1, TIMM22, IL32, TIMM13, SHCBP1L, GINS2, SLC60A2P1, LYPD4, FAM229B, RPL5P12, GABBR2, RASAL1, RPSAP8, NCAPH2, C12orf43, CRLF2, MRGBP, AL354828.1, ZNF696, POLR2L, THAP7, RP11-354K4.1, ZNF90P3, POLD4,
PPCDC, CIAO3, ALKBH7, HCST, DPP6, MPV17L2, SNX31, CCNI2, RP11-24B13.2, GALNT9, DALRD3, RPL13AP3, RNASEH2B, SUPT4H1, RP5-928E24.4, DCTN2, RPL12P27, ST13P3, RP11-290O12.1, IMP4, ASL, RP11-628J14.1, EIF5AL1, RP11-244E17.1, DGCR6,
ANGPTL5, JMJD8, RPL23AP57, AIPL1, CSTL1, TIMM8B, ZFPM1, PDE6B, MESD, NDUFS6, RP1-296G17.3, RP11-36C20.1, CHURC1-FNTB, SIX3, SMDT1, NFKBIB, ALKBH4, RP11-23E10.4, TREX2, TRMT61A, SUN3, CTC-260F20.3, MED16, DEGS2, WDR83,
ECE2, MTND4P30, GFER, NR1I3, MGC2752, PSPN, ODAPH, MIEN1, MMP24, NMT1, PTGDR2, POLR1G, CTD-2192J16.22, RSPH9, SRPK2P1, ARID3A, MROH2A, SLA2, GRWD1, NMT2, P2RY11, PSMD10P2, RP11-294O2.1, RPL28, POLR3K,
EMILIN3, DHRS7B, MAMSTR, SYS1-DBNDD2, CTC-479C5.12, RAD9A, AC111200.2, BRICD5, DNASE2, SURF2, RP11-701I24.1, AC091492.2, MGMT, PPP1R27, PHKG1, GPR85, FAH, RP11-734E19.1, CHID1, POP5, PRMT7, SLC49A3, NR2C2AP, DNAJB12, RPL23AP38,
RMND5B, METRN, ORMDL2, NPM1P4, RPL12P12, LIN7B, COX7A1, ART5, ATOX1, MILR1, PDRG1, TLE5, OAZ1, RP11-90O23.1, FOXH1, PKNOX1, SNCG, RP11-315D16.2, SLC13A1, DNAJC5B, TMEM239, RP11-130L8.3, NIFKP4, RP11-345J4.5, RP11-480O10.2,
RRP1, ZNF689, ZNF428, SPDYE7P, CCDC74BP1, RP11-113I24.1, C19orf12, GP1BB, LIPT2, SLC25A48, DDX24, DGAT1, RTF2, TMEM11, LL0XNC01-131B10.2, RPL12P42, ANAPC7, HMGB1P1, PPM1N, RP11-561B11.2, PTRH1, MMAB, ZNF222, COX19, YWHAEP1,
COA8, KCTD19, GPATCH1, PTGS1, ELOB, RP11-578F21.4, B3GNT4, SLC39A4, RPL21P122, TRUB2, ZNF764, PELI3, SPOUT1, FAM133DP, LRRC23, SH2D7, SHC1P2, BNIP3P1, RP11-542C16.2, PRPF4, RPL13AP6, RGS16, ING4, TBCAP3, ERCC2,
PSME1, FOXP3, SLC5A2, RWDD4P2, RP11-154D6.2, RP11-93O17.2, KRI1, RP11-179A10.2, CYP2B6, IFT122, HMGN1P14, TEKT3, FIBP, KRTAP5-4, CTC-454I21.3, NENF, RPL21P131, ZG16, RPS26, CTC-484M2.1, RP11-10G12.2, PPP1R14A, CIMIP2A, RP11-434D2.9, RP11-791G16.2,
RP11-356M20.2, RP4-785G19.2, RPL5P9, UBXN6, DND1, RP11-48B14.1, RPL36, HRK, BFSP1, RP11-983G14.3, RP11-804M7.1, RP11-692M12.5, RPL12P13, GBP1P1, FBXO27, JOSD2, ELP5, DBIL5P, CTD-2026G22.1, RPL23AP31, GS1-309P15.4, RPS8P10, CCL15, SLC25A17, ARL14EP

Transcription factor: ZNF576 (zinc finger protein 576)
